Organism: Homo sapiens
Source: Harmonizome dataset TISSUES Text-mining Tissue Protein Expression Evidence Scores
Set type: tissue
Association: protein-tissue associations from automated text-mining of biomedical literature
Measurement: association by text-mining

Genes (753):
SELE, ICAM1, VCAM1, TNF, TMED4, CSDE1, COPS6, VWF, SLC29A1, NOS3, AFTPH, LAMTOR2, PPP2R3C, IL1A, COL8A1, PHF5A, RHOC, IL1B, SELP, F3, NUS1, TMEM70, MOAP1, COL8A2, HJURP,
C5AR1, ITGA4, FN1, ENO1, DNAJA4, ANG, FGF2, F8, RASIP1, COL18A1, DNAJA1, ITGB1BP1, CXCL10, ATR, TCIM, RAB34, PSMC3, PSMC6, OLR1, GOPC, MAP2K1, PDGFB, CXCL8, CENPA, F2R,
NFKBIA, MMP9, TMED10, SLC7A1, CHORDC1, ANGPT1, ESAM, AAMP, SLC29A2, ETHE1, PROCR, JUN, MANEA, PTGS2, IL6, KLF2, ANGPT2, PLAU, MAPK3, DECR1, HNRNPH1, CNDP2, TFPI, SIRT1, SEC63,
MBTPS1, SERPINE1, PLAT, MCAM, BAX, NOX4, ACE, KNG1, RAB18, KDR, HMOX1, RPSA, ACKR3, SRC, THBD, CADM1, MAPK8, MTOR, RAC1, RAC3, PYM1, TCN2, SOD2, TP53, VEGFA,
DDAH2, CAV1, CCL5, HMGB1, NACA, HBA1, ITGAL, ITGB3, NRP1, TIMP2, SEBOX, PDGFA, MMP2, SLC16A4, HBA2, TIMP1, THBS1, CD44, MMP1, FGF1, RNASET2, MAEA, TGFB1, SELL, PXN,
CDH5, PGF, ALB, TNFAIP2, SNN, ATP5PF, STAT3, SDC4, DDX5, SLC16A3, AKT1, PLG, ITGA2B, SCARB1, ECE1, F10, MMP14, PPARG, CASP9, RENBP, ICAM2, ERAP1, ENG, NLN, PIGF,
ANXA2, EDN1, GJA4, VCL, DNM1, CASP5, EGFL7, SERPINE2, FLT1, MAPK14, APOE, CASP8, IFNG, EOLA2, TIE1, ITGB2, TLR4, DFFB, F12, RPS6KB1, CCL2, KRIT1, CDC42, ATIC, RAPGEF3,
COL4A2, INS, RELA, PARP1, FAU, CD40LG, DDAH1, GLB1, CXCR2, TFPI2, BRMS1, CD55, PSMD4, GJA1, GPX1, SELPLG, IFNA1, EGR1, BRMS1L, GPX4, PTGS1, ITGA2, SERPINC1, DKK2, CSF2,
CD34, DLL4, PPARA, EIF2AK3, VEGFC, TNFRSF1A, RYK, GPX5, CDKN1A, XCL1, MPO, HSP90AA1, ETS1, S1PR1, GCH1, TSPO, FGFR1, CDK4, CYBA, LPA, BIRC2, IL4, KRT83, ITGAV, F2,
PLA2G1B, F7, CD40, PNN, PDGFC, CX3CL1, CCN2, HMGCR, ROBO4, HIF1A, NFE2L2, SHC2, CEACAM3, PTPRB, ESR1, AGER, ITGAM, HSPD1, GAPDH, KLRC3, KITLG, METAP2, PTGIS, PROS1, PTGIR,
TJP1, ADAMTS1, IGF1, HGF, ITGA1, BCL2, ITGB1, CCND1, CXCL12, BCL2L1, SCARB2, RASGEF1C, PRTN3, HBEGF, ESM1, ITGB4, REL, PF4, ST8SIA2, APOH, CXCL5, LDLR, CRP, SPHK1, ANXA5,
PNMA1, C1QBP, CXCL1, NBPF8, PRCP, CDK2, LGALS9, ALPL, RRM1, METAP1, NOS2, ITGA5, NR1I2, TCN1, CD36, ALPG, ALPP, ELANE, PLA2G4A, AGTR1, LOXL1, PCLAF, VASP, RNASEH2A, TLR2,
LIPG, OCLN, CLDN5, THSD7A, CEACAM1, DNTT, HRAS, COX5A, FANCL, HOXB2, CXCR1, IL4I1, ADM, PDE9A, IKBKB, TERT, PGK1, CXCL16, PTAFR, KRT1, CD4, HSPA4, PPARD, ACVRL1, F2RL1,
DDIT4, ID1, EGFR, CASP3, TSPAN17, TEK, ILK, CAT, PCDH8, ACTB, ANGPT4, BECN1, NOTCH1, HAT1, KNDC1, JAK2, HHAT, BIRC5, CDK6, PTPN11, CCN1, TNFSF15, OSM, COX17, TXN,
CREB1, KL, MYLK, ACTG1, FOS, ZC3H12A, SP1, NAMPT, HDAC9, PKN3, ATF3, P2RY2, TUBA1A, NT5E, STX2, RBMS1, CX3CR1, TF, CREG1, STK11, MMP7, ANPEP, IGHV3-30, TXNDC17, ROBO1,
TBXAS1, MET, RTN4R, EFNB2, CCR2, STAT1, TNFRSF1B, CTSG, TNFSF10, ADAMTS13, UTS2, IL33, IFI16, KLKB1, PROM1, CCL13, EFNA1, NFKBIB, CA4, ASS1, CALM3, CALM2, CALM1, IL3, ZHX2,
SLC7A2, NFKBIE, XIAP, CXCR4, BSG, ADAM15, STX1A, CDH13, ADAM17, TGFB2, RHOB, HDAC7, RB1, PDZD4, STC1, PI3, ABCA6, SERPINB1, RETN, APLNR, PTPN3, NPR1, PLEC, CNMD, FOXO1,
TMSB4X, CD151, HPSE, MMP3, ESR2, UCP2, ERN1, NUCLEOLIN, CEACAM8, NOX1, CXCL3, C1S, NPPC, CYSLTR2, CALCRL, TSPAN15, RNASE4, TSPAN14, CD59, ATG13, GUCY2C, ATF4, TXNIP, PDE4A, ZNF83,
IRS1, WTAP, AKR1B1, PTEN, LOX, CSHL1, KCNN4, PRDX5, TYRO3, CCNB1, PTPRD, ICAM3, P4HB, PTPN12, SDC2, CCL3, ANXA7, SNX24, ROCK2, EDNRA, PLCL1, TYMP, GBP1, FASLG, ARHGAP35,
HECA, PRKD1, LAMP1, ZMYND8, BMP2, PTK2, MIR221, ITGBL1, SOX18, LRPAP1, MARK3, LTA, AKAP12, LPAR2, PLA2G10, CRK, PCNA, MAP1LC3B2, CYSLTR1, SRSF4, F9, IFI6, PRDX2, NUDT6, EDN3,
GCHFR, HSP90B1, OR10A4, FLT4, SLC25A16, NOSTRIN, DOHH, CD58, ADIPOR1, APOA1, RCAN1, AZU1, LEP, CCS, EML1, SUSD6, CDH2, MAP4, MAN1C1, ATF6, IL13, DNAH8, SOCS3, CDC42EP1, NFKB2,
FGFR2, MIR146A, NCKAP5, SERPINA4, ZC3H12C, DDIT3, NOTCH4, MFGE8, C1QC, H2AX, DIABLO, CR1, CTNNB1, CCN3, SPP1, DDOST, IRF1, EPOR, FUT7, MEOX2, EDN2, GDF15, PFN1, BMX, IFNB1,
KLK1, ANTXR1, BIRC3, PTGDS, IMP3, CAST, DUSP4, ARF3, JUP, TGIF1, DPP4, TSC22D3, TRAF1, LAMA4, COL4A3, TRAF2, CCL20, RPA1, EPHB4, CD46, TSPAN33, RAMP2, TFRC, ZNF444, TAGLN,
IL2, PLCG1, F5, CALR, ENTPD2, TNFRSF6B, ENOX1, PTK2B, GSTA4, CD63, ARHGEF15, RAD9B, MIR21, SERPINF1, PCF11, STX1B, NKIRAS1, TAP1, KAT5, BDKRB1, CTTN, NPPA, CCR8, FPR2, CD93,
NBPF10, CARD17P, IL10, F11R, PPIG, ATG5, CD177, PAK1, PRPF19, PHACTR1, SERPINF2, AIFM1, CBS, ITGA3, COL4A1, RELB, GSTA3, ARHGEF2, GSTA2, WNT2, CTNND1, CTSB, DUSP16, AOC3, GSTA1,
MIF, MDK, VASH1, IL33R, GDF2, DDA1, SIRT6, TGM2, TLR3, FADD, CCR4, CCR3, CFL1, GRB2, ATP2C2, TNFSF4, DDX46, CCN6, PKN1, PLA2G2A, MIR210, MAN1A2, CDCA8, PPM1B, OGT,
KLF4, BTN2A1, DUSP5, KCNG2, AGO2, MMP10, STAB1, CALCA, UGCG, EPHA2, TRIB3, NR3C1, LYVE1, FARSB, PML, RECK, FBLN7, BDKRB2, MAP2K4, IL32, IGFBP7, THPO, TRPC1, MAP1LC3B, IRAK1,
MAPK11, CSN3, SMAD2, HDAC5, FUT6, TPM1, ZNF71, SEPTIN11, MYD88, CDKN1B, TGFBR2, TFAM, EEA1, CCR5, GCLM, THRAP3, CHST4, KCTD13, IGF1R, ANXA8, NFAT5, HOXC9, RET, AGTR2, ANGPTL4,
INSR, PROX1, CLDN7, SERPINA5, FARS2, EIF4EBP1, ARHGEF12, RAB30, ZNF580, GATA2, PTPA, H4C15, H4C2, H4C9, H4C11, H4C12, H4C4, H4C5, H4C8, H4C6, H4C1, H4C3, H4C14, CD47, LGALS1,
PTS, TRADD, EPHB2, GPER1, H4C13, H4C16, AHR, ITGB8, PPP6C, ABCD2, TMBIM4, MAPK7, LTBR, ADORA2B, ITGB6, CYP1A1, HEY2, SRGN, HRG, APP, RORA, STMN1, SRRM1, IGLV7-43, THBS2,
ATF2, RAB8A, CXADR

Set: umbilical vein endothelium
